Gene list: skeletal muscle tissue development (GO:0007519)
Species: Drosophila melanogaster
Database: FlyEnrichr library GO Biological Process 2018
Set type: genes annotated to a Gene Ontology biological process

Genes (12):
- ens (ensconsin)
- Khc (Kinesin heavy chain)
- kuz (kuzbanian)
- lbe (ladybird early)
- lbl (ladybird late)
- lmd (lame duck)
- Mef2 (Myocyte enhancer factor 2)
- Msp300 (Muscle-specific protein 300 kDa)
- N (Notch)
- sls (sallimus)
- vkg (viking)
- wupA (wings up A)
